# extrinsic apoptotic signaling pathway in absence of ligand (GO:0097192)

Organism: Danio rerio
Source: FishEnrichr library GO Biological Process 2018
Set type: genes annotated to a Gene Ontology biological process

Genes (13):
- baxa (BCL2 associated X, apoptosis regulator a)
- baxb (BCL2 associated X, apoptosis regulator b)
- bcl2a (BCL2 apoptosis regulator a)
- bcl2b (BCL2 apoptosis regulator b)
- bcl2l1 (BCL2 like 1)
- bcl2l10 (BCL2 like 10)
- bcl2l16 (BCL2 like 16)
- boka (BCL2 family apoptosis regulator BOK a)
- bokb (BCL2 family apoptosis regulator BOK b)
- casp2 (caspase 2, apoptosis-related cysteine peptidase)
- mcl1a (MCL1 apoptosis regulator, BCL2 family member a)
- mcl1b (MCL1 apoptosis regulator, BCL2 family member b)
- zgc:153993 (zgc:153993)
